Organism: Saccharomyces cerevisiae S288C
Source: Gene Ontology annotations
Aspect: biological process
Evidence codes: IBA biological aspect of ancestor; IDA direct assay

Genes annotated directly (2):
- HUB1 (ubiquitin-like protein HUB1): involved in, IDA PMID:11923536
- STT3 (dolichyl-diphosphooligosaccharide--protein glycosyltransferase subunit STT3): involved in, IBA

Further genes annotated to more specific terms (177):
ATG16, UBP1, APJ1, UBP16, PRP19, GPB1, AOS1, SPO16, NFI1, ATG12, HEL2, DMA1, LEE1, CDC36, RMD5, DSC3, DAS1, ETP1, RKR1, ARD1, SAF1, HRT3, UBC4, UBP15, AMA1,
UBR1, ASI1, UBP9, MPE1, UBC13, RAD5, MIY2, UBA4, IPA1, RRI2, UBC7, DMA2, DOC1, UBC1, GMC2, HUL5, SKP2, NOT5, SWM1, UBP5, RRI1, ELP2, RPN11, PIB1, MOT2,
PEX10, IRC20, DSC2, UBC6, UBP6, UBC5, APC4, UPF3, TUL1, FAP1, CUL3, UBA3, PEX12, RPN5, MUB1, UBP7, SSM4, CDC26, DEF1, HUL4, ULP1, ASR1, UFO1, UBP8, CSI1,
RAD6, BRO1, UBP14, RPL40B, BUL2, UBP3, TOM1, ATS1, UBP13, ATG3, CDC20, MMS2, CDC34, UBI4, ITT1, CSN9, NCS6, APC5, ELP6, CDC27, DIA2, NAM7, CDC16, UBS1, SAN1,
RTT101, MMS21, UBC11, YDR131C, UBP11, SIZ1, ULP2, MND2, ATG10, RAD18, WSS1, HRT1, CDC4, HEL1, DOA4, UFD2, LUG1, APC11, UBP12, SMT3, GRR1, RFA2, RPL40A, DCN1, BRE1,
PEX2, NOT3, OTU1, PEX4, UBC8, SKP1, RCR1, NCS2, SLX5, CDC53, URE2, SLX8, HRD1, UBP2, APC1, UBX3, FYV10, SSA1, UBC12, UBR2, RFA1, BUL1, UBP10, PCI8, RUP1,
SAD1, UFD4, APC9, MET30, ZIP2, ASI3, UBC9, RSP5, UBA1, RUB1, ATG4, UBA2, RFA3, RAD28, SPO22, CST9, ULA1, RPS31, URM1, BRE5, APC2, CDC23, ATG7, MAG2, UCC1,
MDM30, PFU1

GO term: post-translational protein modification
The process of covalently altering one or more amino acids in a protein after the protein has been completely translated and released from the ribosome.
Identifier: GO:0043687
Synonyms: post-translational amino acid modification; post-translational modification; posttranslational amino acid modification; posttranslational modification; posttranslational protein modification; PTM
Parent terms: is a protein modification process
Child terms with annotated genes: C-terminal protein amino acid modification (5); N-terminal protein amino acid propionylation (1); protein modification by small protein conjugation or removal (172)
